Gene set: TG(16:1(9Z)/20:4(8Z,11Z,14Z,17Z)/18:2(9Z,12Z))
Species: Homo sapiens
Database: Harmonizome dataset HMDB Metabolites of Enzymes
Link: http://www.hmdb.ca/metabolites/HMDB48970
Set type: metabolite
Association: protein-metabolite associations by manual literature curation
Measurement: association by literature curation

Genes (34):
- APOA1 (apolipoprotein A1)
- APOA4 (apolipoprotein A4)
- APOA5 (apolipoprotein A5)
- APOB (apolipoprotein B)
- APOC3 (apolipoprotein C3)
- APOE (apolipoprotein E)
- CD36 (CD36 molecule (CD36 blood group))
- CEL (carboxyl ester lipase)
- CES1 (carboxylesterase 1)
- CETP (cholesteryl ester transfer protein)
- CPT1A (carnitine palmitoyltransferase 1A)
- CPT1B (carnitine palmitoyltransferase 1B)
- CPT2 (carnitine palmitoyltransferase 2)
- DGAT1 (diacylglycerol O-acyltransferase 1)
- DGAT2 (diacylglycerol O-acyltransferase 2)
- LIPA (lipase A, lysosomal acid type)
- LIPC (lipase C, hepatic type)
- LIPE (lipase E, hormone sensitive type)
- LIPF (lipase F, gastric type)
- LIPG (lipase G, endothelial type)
- LPL (lipoprotein lipase)
- MGLL (monoglyceride lipase)
- MOGAT1 (monoacylglycerol O-acyltransferase 1)
- MOGAT2 (monoacylglycerol O-acyltransferase 2)
- MOGAT3 (monoacylglycerol O-acyltransferase 3)
- MTTP (microsomal triglyceride transfer protein)
- P4HB (prolyl 4-hydroxylase subunit beta)
- PLB1 (phospholipase B1)
- PNLIP (pancreatic lipase)
- PNLIPRP1 (pancreatic lipase related protein 1)
- PNLIPRP2 (pancreatic lipase related protein 2 (gene/pseudogene))
- PNPLA3 (patatin like domain 3, 1-acylglycerol-3-phosphate O-acyltransferase)
- PNPLA4 (patatin like domain 4, phospholipase and triacylglycerol lipase)
- SLC27A1 (solute carrier family 27 member 1)
